# HAND1

Organism: Homo sapiens
Source: Enrichr library Enrichr Submissions TF-Gene Coocurrence
Set type: genes that most often occur with a transcription factor in gene lists submitted by users
Resource: http://amp.pharm.mssm.edu/Enrichr

Genes (299):
ACKR3, ACTA1, ACTA2, ACTC1, ADM, AHNAK, ALDH1A2, ALX4, ANKRD1, ANXA1, APOE, ATF3, AURKB, BAMBI, BARX1, BCL11A, BHLHE40, BMP2, BMP4, BMP7, BNC1, CA4, CACNA1A, CADM1, CBLN1,
CCN1, CCND1, CDH1, CDH11, CDH3, CDKN1A, CDX2, CEBPA, CGNL1, CKB, CLDN3, CLDN6, COL12A1, COL13A1, COL1A1, COL1A2, COL2A1, COL3A1, COL4A1, COL4A2, COL5A1, COL5A2, COLEC11, COLEC12, CPA4,
CRABP1, CRYAB, CXCL10, CXCL12, CXCR4, CYP1B1, CYP26A1, DDIT4, DDR2, DKK1, DLC1, DLK1, DLX3, DLX5, DSP, EBF2, EBF3, EEF1A2, EFNA1, EFNB2, EGFR, EGR1, EGR2, EGR3, EN1,
EOMES, EPAS1, EPCAM, EPHA4, ESRRG, FBN2, FGF8, FGFR2, FLNC, FLRT2, FLT1, FN1, FOS, FOXA1, FOXA2, FOXC1, FOXC2, FOXD3, FOXF1, FOXF2, FOXQ1, FRZB, FZD2, FZD9, GAD1,
GAS1, GATA2, GATA3, GATA4, GATA5, GATA6, GBX2, GDF6, GJA1, GLI2, GSC, GUCY1A1, H19, HAND2, HAPLN1, HES1, HEY1, HEY2, HHAT, HIC1, HLX, HMGA2, HMX1, HOOK1, HOOK2,
HOXA1, HOXB2, HOXB5, HOXB7, HOXB8, HOXC10, HOXC4, HOXC6, HOXC8, HOXD10, ID2, ID3, IGDCC3, IGF2, IGFBP2, IGFBP3, IGFBP5, IL6, INSM1, IRX1, IRX2, IRX3, IRX4, IRX5, ISL1,
JUN, KANK4, KDR, KIF1A, KIT, KLF4, KLF6, KRT18, KRT19, KRT8, LAMA1, LCP1, LEF1, LEFTY2, LGALS1, LGALS12, LGALSL, LHX1, LHX2, LMO2, LMX1B, LOX, LOXL2, LPAR1, LRRN4,
LUM, MAFB, MECOM, MEF2C, MEIS1, MEIS2, MFAP4, MRTFA, MSX1, MSX2, MYC, MYCN, NCOA3, NEFL, NELL2, NFATC1, NGFR, NKX21, NKX22, NKX25, NKX32, NNAT, NPNT, NPR3, NPTX1,
NPY, NR2F1, NR2F2, NR5A1, NR5A2, NRP1, NTF3, NTRK2, OLFML3, ONECUT2, OSER1, OTX1, OTX2, PARM1, PAX2, PAX3, PAX6, PCDH10, PCDH7, PDGFRA, PDZRN3, PITX1, PITX2, PKDCC, PMP22,
POLR2D, PPARG, PRDM1, PRDM6, PRG2, PRICKLE1, PROX1, PRPH, PRRX1, PTH1R, PTP4A3, PXDN, RELN, RGMA, RGS5, RHOB, RHOU, ROR2, RUNX1, RYR2, SALL4, SEMA5B, SEMA6A, SERPINB8, SERPINE2,
SFRP1, SFRP2, SHISA2, SHISA3, SIX1, SLC30A3, SLC6A2, SLIT2, SLIT3, SMAD6, SNAI1, SNAI2, SOX11, SOX17, SOX2, SOX3, SOX9, SP5, SPARC, SPON1, STC2, SVEP1, TBX2, TBX20, TBX3,
TBX4, TBX5, TCF21, TCF7L1, TESC, TFAP2A, TFAP2B, TFAP2C, TGFBI, THBS1, TINAGL1, TNC, TNNI3, TPM1, TWIST1, VCAN, VIM, WNT5A, WNT6, WT1, ZBTB16, ZIC1, ZIC2, ZIC3
